Organism: Homo sapiens
Source: Enrichr library Rare Diseases GeneRIF ARCHS4 Predictions
Set type: genes associated with a disease
Resource: https://www.ncbi.nlm.nih.gov/gene/about-generif

Genes (200):
A1BG, AADAC, ABCC6, ABCG5, ABCG8, ACE, ACE2, ACOX2, ACSL5, ACY1, ADH1A, ADH4, ADH6, AFM, AGT, AGXT, AKR7A3, ALDOB, AMBP, AMDHD1, AMN, ANG, AOX1, APOA4, APOA5,
APOBEC1, APOC1, APOC2, APOC3, APOC4-APOC2, APOE, ASGR1, ASGR2, ASL, AVPR1A, C1orf115, C2, C3, C3P1, C4A, C4B, C7, C8A, C8B, C8G, CCL15-CCL14, CDHR2, CDHR5, CES2, CFHR3,
CFHR5, CIDEB, CLCA1, CLRN3, CPB2, CPO, CREB3L3, CYP11A1, CYP11B1, CYP17A1, CYP21A2, CYP2C18, CYP2C8, CYP2C9, CYP2D6, CYP2J2, CYP4A11, CYP4A22, CYP4F12, CYP4F2, DEFA6, DGAT1, DPEP1, DPYS, ENPEP,
EPHX1, EPS8L3, F11, F12, F2, FABP2, FABP6, FDX1, FDXR, FMO5, FTCD, G6PC1, GBA3, GJB1, GLYCTK, GNMT, GSTA1, GUCA2A, GUCY2C, HAO1, HGD, HGFAC, HNF4A, HNF4G, HP,
HPN, HPR, HPX, HSD17B6, HSD3B2, INHBC, ITIH1, ITIH3, ITIH4, ITLN2, KCNK3, KCNQ1, KHK, KNG1, LYVE1, MALRD1, MASP2, MAT1A, MBL2, MC2R, MEP1A, MEP1B, MLXIPL, MOGAT2, MST1,
MTARC2, MTND4P20, MTTP, MUC17, MYO1A, NAALADL1, NAT2, NR1H4, NR1I2, NR5A1, ORM1, ORM2, OTC, PAH, PBLD, PCK1, PCK2, PGLYRP2, PLA2G12B, PLG, POR, PRAP1, PROC, PRODH2, PTPRH,
RARRES2, RBP2, REEP6, RGN, RP11-400G3.5, RP4-608O15.3, SAA4, SCARB1, SDS, SEC16B, SELENOP, SERPINA1, SERPINA5, SERPINC1, SERPINF2, SLC10A2, SLC13A2, SLC15A1, SLC17A4, SLC22A1, SLC22A7, SLC23A1, SLC25A47, SLC27A2, SLC28A1,
SLC2A2, SLC38A3, SLC39A5, SLC40A1, SLC5A1, SLC5A9, SLC6A19, SLC7A9, STAR, SULT1A2, SULT2A1, TAT, TFR2, TKFC, TM4SF5, TMEM253, TMEM82, TMIGD1, TMPRSS6, TNXA, UGT2A3, UGT2B7, UROC1, VTN, XPNPEP2

Set: Glutamine deficiency congenital
